Organism: Dictyostelium discoideum
Source: Gene Ontology annotations
Aspect: molecular function
Evidence codes: IBA biological aspect of ancestor; IEA electronic annotation; ISS sequence or structural similarity

Genes annotated directly (2):
- shmt1: enables, IEA; ISS; IBA
- shmt2: enables, IEA; ISS; IBA

GO term: glycine hydroxymethyltransferase activity
Catalysis of the reaction: (6R)-5,10-methylene-5,6,7,8-tetrahydrofolate + glycine + H2O = (6S)-5,6,7,8-tetrahydrofolate + L-serine.
Identifier: GO:0004372
Parent terms: is a hydroxymethyl-, formyl- and related transferase activity
